Compound: methazolamide
Species: Homo sapiens
Database: DSigDB
Evidence: ChEMBL activity

Targets (1):
- EHMT2 (euchromatic histone lysine methyltransferase 2): Potency 8912.5 nM; Potency 12589.3 nM
